Organism: Homo sapiens
Source: Orphanet rare diseases and associated genes

Associated genes (1):
- CHKB (choline kinase beta): disease-causing germline mutation(s), PMID:26782016 PMID:27169979

Disease: Proximal myopathy with focal depletion of mitochondria
A rare genetic neuromuscular disease characterized by late onset of mild, progressive, proximal muscle weakness, severe myalgias during and after exercise, and susceptibility to rhabdomyolysis. Intellectual disability is mild or absent. There are no abnormalities of the skin. Muscle biopsy shows focal depletion of mitochondria especially at the center of muscle fibers, surrounded by enlarged mitochondria at the periphery.
Identifier: ORPHA:521305
Parent terms: is a Non-dystrophic myopathy
